Phenotype: absent blastopore
Species: Xenopus tropicalis
Database: Xenbase phenotype annotations
Description: Absence of blastopore.
Identifier: XPO:0103269
Synonyms: missing blastopore

Genes whose perturbation gives this phenotype (2):
- cbx1 (chromobox 1): morpholino injection PMID:17112317
- prkci (protein kinase C iota): morpholino injection PMID:17112317
